Disease: Creutzfeldt-Jakob disease
Species: Xenopus laevis
Database: Alliance of Genome Resources disease annotations
Description: A rare transmissible encephalopathy most prevalent between the ages of 50 and 70 years. Affected individuals may present with sleep disturbances, personality changes, ATAXIA; APHASIA, visual loss, weakness, muscle atrophy, MYOCLONUS, progressive dementia, and death within one year of disease onset. A familial form exhibiting autosomal dominant inheritance and a new variant CJD (potentially associated with ENCEPHALOPATHY, BOVINE SPONGIFORM) have been described. Pathological features include prominent cerebellar and cerebral cortical spongiform degeneration and the presence of PRIONS. (From N Engl J Med, 1998 Dec 31;339(27))
Identifier: DOID:11949
Synonyms: CJD; Creutzfeldt Jacob Disease; Creutzfeldt Jacob syndrome; Creutzfeldt-Jakob syndrome; familial Creutzfeldt Jakob disease; familial Creutzfeldt-Jakob diseases
Parent terms: is a dementia; is a prion disease
Evidence codes: IEA electronic annotation

Associated genes (22):
- eif2ak2.L (eukaryotic translation initiation factor 2 alpha kinase 2 L homeolog): implicated via orthology, IEA based on EIF2AK2 (Hsa)
- galc.L (galactosylceramidase L homeolog): marker via orthology, IEA based on GALC (Hsa)
- gucy1b1.L (guanylate cyclase 1 soluble subunit beta 1 L homeolog): marker via orthology, IEA based on GUCY1B1 (Hsa)
- gucy1b1.S (guanylate cyclase 1 soluble subunit beta 1 S homeolog): marker via orthology, IEA based on GUCY1B1 (Hsa)
- mapt.L (microtubule associated protein tau L homeolog): marker via orthology, IEA based on MAPT (Hsa)
- mapt.S (microtubule associated protein tau S homeolog): marker via orthology, IEA based on MAPT (Hsa)
- nefh.L (neurofilament heavy chain L homeolog): marker via orthology, IEA based on NEFH (Hsa)
- nefh.S (neurofilament heavy chain S homeolog): marker via orthology, IEA based on NEFH (Hsa)
- nefl.L (neurofilament light chain L homeolog): marker via orthology, IEA based on NEFL (Hsa)
- nefl.S (neurofilament light chain S homeolog): marker via orthology, IEA based on NEFL (Hsa)
- prnp.L (prion protein L homeolog): implicated via orthology, IEA based on PRNP (Hsa)
- prnp.S (prion protein S homeolog): implicated via orthology, IEA based on PRNP (Hsa)
- ptgs1.S (prostaglandin-endoperoxide synthase 1 S homeolog): marker via orthology, IEA based on PTGS1 (Hsa)
- ptgs2.L (prostaglandin-endoperoxide synthase 2 L homeolog): marker via orthology, IEA based on PTGS2 (Hsa)
- ptgs2.S (prostaglandin-endoperoxide synthase 2S homeolog): marker via orthology, IEA based on PTGS2 (Hsa)
- serpina3.L (serpin peptidase inhibitor, clade A (alpha-1 antiproteinase, antitrypsin), member 3 L homeolog): marker via orthology, IEA based on SERPINA3 (Hsa)
- snca.L (synuclein alpha L homeolog): marker via orthology, IEA based on SNCA (Hsa)
- snca.S (synuclein alpha S homeolog): marker via orthology, IEA based on SNCA (Hsa)
- stx1a.L (syntaxin 1A L homeolog): implicated via orthology, IEA based on STX1A (Hsa)
- stx1a.S (syntaxin 1A S homeolog): implicated via orthology, IEA based on STX1A (Hsa)
- ywhag.L (tyrosine 3-monooxygenase/tryptophan 5-monooxygenase activation protein gamma L homeolog): marker via orthology, IEA based on YWHAG (Hsa)
- ywhag.S (tyrosine 3-monooxygenase/tryptophan 5-monooxygenase activation protein gamma S homeolog): marker via orthology, IEA based on YWHAG (Hsa)
